Organism: Homo sapiens
Source: Gene Ontology annotations
Aspect: biological process
Evidence codes: IBA biological aspect of ancestor

Genes annotated directly (1):
- TOPAZ1 (testis and ovary specific TOPAZ 1): involved in, IBA

GO term: spermatocyte division
The meiotic divisions undergone by the primary and secondary spermatocytes to produce haploid spermatids.
Identifier: GO:0048137
Synonyms: spermatocyte cell division
Parent terms: is a cell division; part of spermatogenesis
